# DNA METHYLATION (VARIATION)

Organism: Homo sapiens
Source: Enrichr library GWAS Catalog 2025
Set type: genes mapped to variants associated with a trait
Resource: https://www.ebi.ac.uk/gwas

Genes (16):
- C1QL1 (complement C1q like 1)
- CCSER1 (coiled-coil serine rich protein 1)
- CFL1 (cofilin 1)
- CPQ (carboxypeptidase Q)
- DNHD1 (dynein heavy chain domain 1)
- FIP1L1 (factor interacting with PAPOLA and CPSF1)
- GNAS (GNAS complex locus)
- IGF2 (insulin like growth factor 2)
- LNX1 (ligand of numb-protein X 1)
- MRPL23 (mitochondrial ribosomal protein L23)
- OVOL1 (ovo like transcriptional repressor 1)
- SLCO3A1 (solute carrier organic anion transporter family member 3A1)
- ST8SIA1 (ST8 alpha-N-acetyl-neuraminide alpha-2,8-sialyltransferase 1)
- THADA (THADA armadillo repeat containing)
- TIMM10B (translocase of inner mitochondrial membrane 10B)
- TRIM5 (tripartite motif containing 5)
